Organism: Schizosaccharomyces pombe
Source: Gene Ontology annotations
Aspect: biological process
Evidence codes: ISS sequence or structural similarity

Genes annotated directly (1):
- ilv5 (acetohydroxyacid reductoisomerase): involved in, ISS

Further genes annotated to more specific terms (7):
eca39, ilv1, ilv3, ilv6, leu1, leu2, leu3

GO term: L-leucine metabolic process
The chemical reactions and pathways involving L-leucine, 2-amino-4-methylpentanoic acid.
Identifier: GO:0006551
Synonyms: L-leucine metabolism
Parent terms: is a branched-chain amino acid metabolic process; is a proteinogenic amino acid metabolic process
Child terms with annotated genes: L-leucine biosynthetic process (7)
